negative regulation of signaling (GO:0023057)
Rattus norvegicus, miEAA, GO Annotations indirect mature

microRNAs (1):
rno-miR-499-5p
